Regulon: STZ binding targets (part 2 of 2)
Species: Arabidopsis thaliana
Database: Plant Cistrome DAP-seq (O'Malley et al. 2016)
Family: C2H2
Product: salt tolerance zinc finger
GEO sample: GSM1925254
Assay: DAP-seq on PCR-amplified, unmethylated leaf genomic DNA
Peaks: 15805
Target rule: peak summit from 1,000 bp upstream to 200 bp downstream of the gene start

Genes with a peak near their start, continued:
AT3G15650, RHB1A, AT5G24370, AT1G53543, AT4G07786, AT4G32970, SK12, SECA2, AT2G22270, AT4G11180, AT4G16355, AT2G40815, AT5G39250, AT3G17998, AT1G55340, AT2G42247, ATMAP65-6, AT3G57760, AAPT1, AT4G19010, AT3G27120, AT1G31990, AT3G09870, AT2G02890, AT1G12451,
AT2G37020, AT2G36860, AT5G16930, AGF1, HMGB1, AT1G54217, AT2G16530, AT2G19530, GUS2, AT5G37220, RPS2, CNGC11, NP3, PAP1, AT1G23840, JOSL, AT4G09040, AT1G76280, AT1G06380, AT3G09035, PBRP, AT3G11630, AT3G16610, ATGP4, AT4G34332,
ARO4, AT5G42635, AT4G21213, AT5G42610, AT4G26660, AT5G54165, AT1G22060, AT5G16300, AT5G02610, RBL, XYL1, AT1G62421, AT5G25640, AT1G63140, AT1G28860, P58IPK, VPS35A, CRR41, AT2G46250, AT3G46990, AT4G21450, SRS8, PEP, AT5G46520, AT1G05894,
AT3G28956, AT3G28580, ABI4, ACA.l, FRD3, AT5G55830, BCAT-2, J8, AT1G02750, AT1G70985, AT3G15670, RLP13, AT1G15230, SNAP30, SR30, SLP2, AT1G35880, AT1G07705, AT5G07340, NAKR3, AT1G56080, AT3G28958, CYP722A1, CRR42, AT2G47100,
PMR5, AT1G73580, AT3G45470, AT1G54050, AT1G62333, AT2G01755, AT5G39530, AT3G48710, AT3G61947, MIR169h, TRM24, AT1G63470, PSAH2, CSK, AT1G28140, TPS10, AT3G45540, AT3G09750, AFH1, PEX11E, AT4G17610, AUG5, UCH3, AT1G49220, MYB55,
AT3G47070, AT4G24970, AT5G05640, ACS4, AT1G77540, AT1G50750, AT5G58784, AT2G17190, AT4G27510, AHBP-1B, ArRABA1h, AT2G28230, NUDT22, AT5G60022, AT5G07940, CENP-C, CRK5, AT3G56420, AT2G32820, HSP60-2, ARA12, AT3G05950, AT5G53486, AT2G14635, KCS3,
ORC1B, PUM12, EIN3, CYL1, AT5G53110, AT3G50090, AT1G06930, AT1G63490, AHA10, AT3G51670, AT2G34580, FLA8, ABA1, UBC17, LAP2, NRAMP1, ADK1, AT1G18810, AT5G38490, AT4G19006, FLA11, RDR6, PHT1;9, PRIN2, AT2G35430,
AT4G33890, SAD2, AT1G53645, AT1G28600, AT2G39782, AARE, MYB16, AT3G44755, AT1G75710, AT2G25980, AT2G30933, AT3G60480, AT2G27800, CMT2, AT1G30473, AT3G43900, AT1G10100, AT1G04680, AT3G26040, AT1G45015, AT3G13686, RIN4, AT3G51470, AT1G01730, PSK1,
PMP, AT3G26770, AT2G13273, POLD4, AT2G11852, AT4G36270, AT5G06043, AT4G25730, NFD6, AT3G25130, AT2G31920, NAXT1, HTR12, HEB1, SCPL12, SCPL7, CYP77B1, AT2G27580, AT5G48500, AT3G21530, AT4G39985, AT5G35605, AT2G38646, AT5G47800, AGP11,
AT2G28410, AT5G59990, HSP81-2, AT2G20921, AT2G17340, BRI1, CRK30, PXY, PDLP3, AT5G07870, AT4G04601, AT1G79980, AT3G02430, AT1G63870, AT4G29610, AT4G24700, AT4G00270, AT5G09430, PDF1.3, AT5G40830, AT1G23830, ALDH7B4, MIPS1, MED19A, AT4G16105,
CUC1, APRL7, SNOR108, AT3G29300, AT5G10950, AT1G26350, AT5G59830, RR14, AT3G15380, AT5G18090, AT5G39330, AT1G04390, AT3G05410, AT4G30940, EYA, AT4G14730, GH9B7, AT1G10640, AT5G15520, EDA14, AT5G48660, AT4G32640, TRM9, RMV1, AT1G32928,
AT1G49380, CYP702A6, AT1G62920, AAP3, AT1G02060, AT3G59310, AT5G51680, PDIL1-5, AT3G63233, AT2G40580, SBP2, AT5G48657, ARP, AT1G29465, AT2G13510, SCRL25, AT4G14190, YUC11, AT2G35738, AT1G53770, UGT78D1, LYK5, WIP2, ARK2, AT3G61750,
AT4G12870, AT3G06630, HK5, AT2G21260, AT2G35640, AT4G08176, AL5, bZIP58, RAD52-2, FRI, AT1G70340, AT5G53320, AT1G06580, BGAL3, AT2G36810, AT5G62800, AT3G54530, AT1G27580, AT5G12236, PMT1, AT2G43720, TSBtype2, AT5G44920, HAL3A, AT3G28830,
AT5G49945, TAF15b, GSL8, AT1G68360, AT2G41390, PCS1, BZIP61, ZIP10, AT2G03821, AT3G20790, AT1G33475, AT1G09750, AT1G55830, AT1G68410, AT2G08986, AT1G06500, CYP705A1, MYB30, GLYR1, AT5G04270, LCR75, AT1G15125, AT2G15128, AT2G19893, AT5G04480,
AT3G49800, AT5G45540, AT5G59000, AT3G46810, CKX1, AT1G34510, AT5G05480, AT5G12090, TRFL8, AT5G10190, AGL81, AT5G24313, AT1G27400, CYP59, AT4G02420, NHD1, AT5G06790, AT5G02980, AT2G26680, AT4G28010, AT1G29660, SFGH, IDD11, TI1, PUCHI,
COBL6, AT4G26620, AT1G21510, MSRB4, PGM, MAPR3, CAB2, AT1G51538, AT5G64540, AT5G52950, AT2G42885, CIPK3, AT1G19960, ELF5, AT1G07330, AT2G18530, DL1C, CAM6, AT3G50010, AT2G29670, AT1G67390, AT4G16550, RPS6, AT3G48600, ABCG34,
ZFP7, AT5G09840, MYB13, NF-YA4, AT5G28491, NHX8, AT2G27160, CRF7, AT5G03350, AT4G29680, AT2G25270, NUDT17, SIP4, AT1G20170, NFXL1, AT5G18210, PWD, AT3G47850, UGLYAH, PHT3;3, AT2G37900, AT2G17990, AT2G01440, AT5G10340, AT1G29952,
ATSAC1B, PGM3, AT1G32583, AT1G18486, AT5G24980, AT3G11620, AT5G51670, AT5G59260, AT3G19000, AT1G68030, AT5G14160, AT2G22426, GulLO4, AT4G38200, AT3G63400, AT2G40240, AT3G32180, AT2G15770, KCS15, CYP71B29, CYSC1, AT2G42930, AT2G16020, AT2G40113, AT5G16520,
AT5G37380, SULA, MENG, AT3G57470, AT5G41060, AT5G64950, AT4G33780, PRA1.B2, GSTU20, SEN1, AT1G71850, AT2G16890, AT4G10465, AT5G19960, AT5G09890, AT1G28680, JAZ10, AT3G50720, AT4G12290, AT5G65535, AT4G39795, AT3G42630, PROPEP2, CYP86C4, AT3G60805,
ETT, CLE22, AT3G07120, GPDHC1, AT5G57170, AT1G67035, AT1G75670, AT3G48550, AT1G44810, ATCES1, RTFL3, AT3G52302, ASAT1, NYC1, AT1G69480, ATKDSA2, ATZW10, AT2G34040, AT4G16050, ADS4, AT5G21100, AT4G08250, AT4G02733, AT2G40350, AT3G58430,
PI4K GAMMA 1, AT3G52535, DI19, CNX2, CDC20.2, AT3G04150, NOA1, WRKY43, AT5G15254, AT2G24320, TCX2, La2, AT3G05900, AT1G23000, LHCB2.3, AT1G29951, AT5G38440, AT5G65760, LAC1, AT3G58360, AT1G21550, AT4G01930, AT1G67360, AT5G20170, WDL1,
AT3G18362, AT2G17630, DIR5, CYP86C1, HSF1, RBR1, AT4G12490, AT5G36925, AT3G10180, RAB18, AT2G33890, RPL34, AT5G12470, AT3G23350, AT5G21910, AT1G67950, AT4G22760, AT3G48070, RGTA1, AT4G34360, AT5G60240, CRK12, PUX5, PHT1;8, EMB3103,
AT2G36180, E2F1, MEF20, AT2G38450, AT3G21320, AT3G18773, AT1G44760, AT3G48060, AT4G14480, MAP70-2, AT4G20362, AT4G30020, AT2G46560, AT1G21520, AT3G08570, AT3G10190, AT2G35380, RIN1, PAB4, UBP5, ATSUV3, CRF5, NSP4, CYCT1;4, AT1G22970,
AT4G33770, PIN7, AT3G43500, LAX1, AT4G32960, AT3G46540, LOJ, MBP2, GSL12, CESA1, AT3G57540, SCY1, AT2G07521, TET17, AT3G49142, MEE44, CCT1, WIP4, ECT7, ATU2AF65A, SPS2, CRL2, AT5G24480, I-2, XW6,
AT1G08530, APS2, MAPKKK9, CDPK6, TBL28, AT1G15290, AT3G18800, NdhO, AT3G10195, PHT1;5, AT1G60070, RTFL12, CPK1, AT4G00280, CYP38, AT4G36210, AT2G36026, AT1G15370, XPL1, MYB34, AT5G05100, CBF4, AT5G15008, AT3G07185, AT5G40070,
TET2, CCB1, AT3G05905, AT3G49510, LOG6, AT1G65510, WLIM2b, CYP51G1, AT3G42940, TOPP1, AT2G39440, EXT-like, AT2G01021, ATB' BETA, PAM68, NAC057, LHT7, AT5G41140, AT5G45113, AT2G46535, PEL3, XXT3, AT1G04720, AT1G16100, MIR399e,
AT1G03100, MIR172b, FEI2, AT1G07120, PAR1, TBL7, AT1G17850, AT2G22795, AT4G35540, AT3G57780, emb1579, FEY, AT5G48385, AT2G46780, AT3G26960, AT1G72810, AT3G47836, AT2G21200, AT4G13130, AT5G43725, AT2G39210, AT5G48360, AT1G36095, FSD2, AT4G38280,
AT2G44925, AT1G27550, AT4G19630, AT1G11270, AT5G60980, AT1G68845, AT1G20405, RLP47, CSA1, PIP2;8, AT2G26920, ALDH2B7, ABCC5, AT4G08097, AT3G01400, HB-3, CRF4, AT4G24050, AT4G16451, AT4G32580, FBS2, CNGC17, AT1G69485, MLP34, AT5G63340,
AT3G07690, IQD1, AT2G40480, ATMPK13, RABE1c, AT2G46375, AT3G30705, AT2G16019, QWRF3, AT1G61600, AT4G16140, AT5G03890, AT1G53360, GPDHp, AGP31, AT3G04970, cycp3;1, AT4G34415, AT5G13917, AT5G22530, AT3G02420, AT4G34400, AT5G63085, EMB2756, AT5G22430,
AT2G38995, PGIP2, AT4G22310, FIB2, ARV1, DOT5, AT3G20270, CYP82G1, AT2G33900, GTR2, AT4G10940, SOL1, AT2G37555, AT4G26555, RTFL1, AT1G66045, AT4G26701, AT3G21351, AT2G25780, AT3G15357, AT1G05910, AT5G24350, AT3G56540, GATA4, AT4G31000,
AT4G24710, AtSPO22, CTF7, AT5G44562, AT3G52870, RTFL2, AT4G38260, cPT6, AT3G20900, CLV3, ABP1, AT5G04760, AT4G23515, AT5G54130, AT3G59180, AT3G45760, HOG1, ATH1, FAF1, AT1G19373, HTA12, AT5G15690, MTHFR1, ABIL4, AT1G08710,
AT2G15280, AT5G64680, AT5G26190, AT3G11990, AT-HF, AT3G53980, AT4G11550, IQD22, NAC017, AT4G17960, AT1G20550, PAG1, COP9, AT3G03060, AT1G59970, AT3G11180, AT5G58610, AT3G60440, AT5G19221, AT1G73600, AT2G38150, AT5G46150, AT3G45935, PYL10, AT4G33590,
GGPS4, KCS8, AT2G16340, IGMT4, AT1G14270, AT2G21810, AT-HSFA5, PGGT-I, GAMMA-ADAPTIN 1, RCAR3, EC1.4, AT1G07820, AT3G61260, BSK4, HDG3, AT1G71350, AT4G00200, LAC13, AT3G51730, AT1G54500, CYP81D7, AT5G67460, AT1G60830, MMZ3, AT1G62850,
AT2G25610, AT3G18450, AT5G61610, MIR396b, NUFIP, AT2G40980, EDA40, AT4G16930, GRF3, AT4G15150, AT4G18570, AT4G03120, UMAMIT6, AT3G12590, AT1G12460, AT4G23760, AT2G36885, ABF3, AT5G39581, NF-YB13, AT4G10925, PGIP1, AT5G19950, AT5G54850, AT3G45660,
AT3G21970, AT2G23830, AT1G77880, PRA1.C, AT3G11830, AT3G54070, BAG3, PP2-B5, AT5G08720, D6PKL2, AT1G58248, scpl41, UMAMIT24, AT4G11450, AT2G43490, AT5G45060, AT5G43640, IAA6, FdC1, AT2G24683, AT3G57830, AT5G55056, GGPS6, AT3G06220, QWRF9,
IAA13, sks15, AT4G17740, AT5G64820, AT2G27260, AT4G23493, AT3G24065, SK3, AT5G33393, BFN1, AT5G02660, AT2G04800, AT5G26600, AT4G01995, AT1G70470, AT5G14860, NDC1, AT4G12170, AT1G11970, AT5G20670, AT4G33625, PAP17, AT4G11590, AT2G05765, AT2G44130,
AT1G18820, MES4, AT1G72460, SNRK2.3, AT4G19900, AT5G67090, SAH7, AT3G57250, SBT5.4, HMGB2, DL3, AT2G38580, DBE1, AT3G62097, GXMT1, AT3G01329, AT2G24680, AT5G14980, IPT6, AT5G46105, MEE47, AT1G31620, RABC2b, AT3G48810, AT2G32360,
HDA3, AT1G80780, AT4G14090, AT4G13990, AT1G54790, AT1G73900, AT5G49500, AT5G10946, rps15ae, PRPL11, AT1G26800, SGR5, F8H, AT4G12990, TED7, STT3B, PAD3, AT5G13660, AT4G11190, AT3G23930, AT3G29110, G6PD5, ESP, AT4G01280, SUVH6,
LSH3, AT2G07170, GIL1, AT5G46650, VAR3, CK1, MEE5, SPL15, AT3G59320, AT5G50740, AT3G17365, AT4G16980, AT2G46120, AT5G40190, AT1G15760, AT2G30990, AT3G10510, AT3G59300, AT4G00990, AT2G35750, AT5G39580, AT1G07160, CYP77A9, AT1G29780, NSI,
GATA11, AT1G25260, ATL1F, AT5G65980, AT4G40065, AT1G16210, CTF2B, AAE1, AT5G66180, CYP72A7, PUP15, AT1G33760, ddf2, AT1G20150, SERAT2;1, AT4G28650, NRPD2B, FEZ, AT2G24440, AT4G22212, AT1G55207, AT5G66940, AT4G30670, AT3G14260, AT1G78070,
GILT, AT3G58940, APG2, bZIP43, AT1G48740, GDH3, AT5G56530, AT4G28460, AT4G04630, AT5G17960, AT1G47280, AT3G63040, AT5G02870, AT1G27670, AT3G16200, AT2G38070, AT1G60160, AT1G06790, PGSIP8, emb2004, AT2G33440, HVA22J, PAB1, LAP3, AT4G14342,
AT2G35760, AT2G33720, AT1G22040, MEMB11, AT4G31985, NAK, SYP123, AT5G40030, AT5G55220, SFH12, ZF1, PC-MYB1, CIPK26, SCPL51, ROC2, GBSS1, AT2G01210, AT1G33430, TOM40, NAC014, AT2G21830, AT3G58770, AT1G76800, AT4G20930, MIR395d,
AT3G54400, AT3G17530, AT1G57906, AT5G10770, CRK32, AT4G32910, AT1G35617, AT3G26630, AT1G49900, AT3G19500, AT1G31370, AT1G26300, AT5G58787, AT4G08267, MIR156h, DOT1, AT5G10745, GSTU22, AT5G04060, AT1G21695, SMU1, PnsB5, AT5G10910, UBP22, AT1G53233,
AT1G04320, AT4G38410, AT5G51360, AKR4C10, AT5G64170, AT5G42092, AT3G28040, AT5G53895, AT5G37200, AT1G29770, AT5G15660, AT1G48170, AT5G62210, AT3G13030, AT1G43171, GRF10, AT3G59750, AT5G11550, FED A, AT5G55055, AT5G37351, AT1G67148, HRD, NRPB9B, AT2G39560,
AT2G24681, AT5G03310, EMB1006, GDU3, AAT, CYP706A1, AT2G37930, AT1G03440, AT3G54625, AT5G60140, AT5G10740, AT2G20360, AT1G02990, AT1G44085, AT2G36815, AT2G45135, PSP, SAR3, AT1G03640, AT5G41640, ATPMEPCRC, AT4G04670, AT2G34340, AT2G46420, AT3G50337,
AT1G32975, AT1G12020, MKK10, AT5G66000, AT1G74680, AT1G19376, AT3G29560, ERF4, EMB3108, AT2G33680, AT5G18350, AT4G03290, TOPII, AT3G07920, SBH2, AT3G27870, QWRF7, AT3G57420, HD1, TPR9, AT1G03670, AT1G25375, AT2G01220, emb2204, AT2G40070,
AT1G15350, AT3G61113, AT3G46350, AT2G37780, FLD, GATL3, AT1G45207, MIR159b, TAP38, UMAMIT32, AT4G12270, VND7, AT5G52547, AT4G25090, CYP71A21, AT1G72940, APY1, AT5G54145, AT5G20700, MUM2, AT3G62320, CYP94C1, AT1G49990, NFD2, AT5G19210,
GLY2, AT3G28695, AT3G22142, AT2G02900, AT5G14230, BGLU7, AT3G63450, AT3G58795, PYL3, AT4G35150, FRO6, AT1G79075, AT2G44420, AT4G32605, AT3G10530, TPPI, AT1G50110, SMB, WNK3, AT5G16650, AT3G51280, LpxB, FLS2, AT4G38540, HCF173,
AT2G36485, FUT6, PLA2-GAMMA, AT3G48510, AT4G32270, AT3G14160, AT1G61400, PIMT2, AT5G65560, SRF8, AO4, ZCW7, AT3G01202, AT1G30430, EID1, AT1G52540, APT5, AT1G75295, AT5G66053, AT1G65500, CYP709B2, AT3G17280, AT5G45730, AT2G44260, CRU3,
AT4G09965, GLX2-4, AT5G01890, AT2G15220, DPE1, ATE2F2, LAP5, FAH1, AT1G80620, AT3G06880, ITN1, AT1G31760, AT5G06570, AGL41, AT1G21660, ETFBETA, NAT12, MOM, ABCB14, AT5G48990, AT4G15930, AT3G29195, UCH2, AT1G33500, AT2G27480,
AT5G03640, AT5G02920, AT4G29600, AT3G06390, CRK42, AT5G05050, AT3G47840, APD1, NAC101, ERL1, AT4G15820, WRKY64, AT2G27285, AT5G41270, AT3G10860, DGK1, AGP40, MIR391, MKK7, AT1G13930, AT3G13740, AT3G44785, AT3G49601, AT5G41300, AT1G54200,
AT3G49640, AT3G21755, AT1G62870, AT2G41451, ELP, TIM50, AT4G28820, AT1G27590, MYB63, MAPKKK16, AT1G64255, TCP9, AT1G67856, CYP705A6, AT3G53190, AT5G24940, AT2G33051, AT2G37190, AT4G16465, AT5G13720, AT5G44705, EHB1, AT5G23870, AT1G09510, VPS54,
AT5G38050, ARC6, RALFL27, AT5G07670, BCA5, AT1G31270, AT1G80640, AT3G20690, TIP1, ATP5, LOG5, AT2G35360, CCL, AT2G42490, AG, AT4G30180, AT3G52130, AT3G63290, ATS, AT4G16960, SOFL1, ABCC13, AT5G55950, AT1G06650, AT1G68935,
AT3G05130, NAC082, AT1G67600, AT5G65687, MOL1, EMB2769, AT1G05835, AT5G44090, AT4G19430, ABCA8, AT4G28706, AT5G36210, AT5G17130, KAT1, CYP706A3, AT5G11280, AT2G21990, AT2G41480, DHAR1, AT4G11580, AT3G14030, AT5G19050, SYP81, AT4G20920, AT3G23510,
AT2G03420, AT3G60510, AT1G80630, AT1G63850, RIK, AT3G18940, ZPR2, AT2G05400, AT5G47610, AT3G61010, AT1G70360, AT4G21620, SSL2, AT5G38720, AT1G62080, FRS3, AT1G49280, AT4G36197, AT2G42320, AT3G13950, AT5G38640, AT4G05270, ETP2, AT5G05420, SPL4,
AT1G24267, AT5G57100, GDH1, PLPB, AT1G19210, CESA4, PFD6, AT2G36145, IAA15, AT4G29120, AT1G60095, AT3G46875, MIR172a, PAD2, AT1G08790, SOT7, AT3G43829, AT2G19910, AT2G18310, AT5G28470, AT1G05090, ASIL1, SETH6, AGD8, LAG1,
HDR, Tic20-II, TBL45, AT5G26990, AT1G73930, SAUR19, DYW1, AT1G06420, AT2G35120, GSH2, CIP4, SNC4, SHM2, AT1G73650, AT2G18245, AT1G55170, AT4G36660, AT3G22850, AT4G12240, AT4G09810, AT4G28160, SEC5A, TBL33, AT3G22450, AT3G17570,
AT3G11510, AT2G42005, AT5G58750, ENODL14, AT5G43730, CSLE1, AT5G40340, AT3G07200, TAF12, AT1G71290, AT4G27900, AT2G10965, AT5G53880, AT5G12970, AT1G64510, TOM20-1, APC6, CYSA, AT1G45230, AT1G54450, AT3G21371, CYP71B26, AGP26, BGLU19, AT3G54080,
WIH3, AT4G13540, AT4G39900, HDK, AT2G41840, CCT, AT3G55690, AT4G32590, AT3G56460, AT4G18250, AT5G26960, AT3G43940, AT3G03170, ATWHY2, AT5G19540, AT2G45600, AT2G34510, AT1G01250, AT3G05230, CHR18, AT3G54760, AT3G13940, AT3G57730, AT5G10278, AT4G22290,
AT3G21650, HB27, AT3G22072, AT1G78890, AT3G57060, AT3G10080, PDF1.4, AT4G24760, CSLA11, PAA1, EMB3135, AT5G63410, AT4G39590, AT1G54385, AT5G25102, CID11, AOC4, LPA66, RIC4, AT1G74750, AT4G37483, CYP94B3, AT4G39345, AT1G05710, PSAT,
AT3G02770, AT4G03220, AT1G12100, AT1G74250, DIS1, CYP724A1, LHCB5, AT2G25990, TGG3, AT1G11960, AT4G35380, AT5G58450, GSTU13, AT1G23230, AT5G19850, ACA8, AT5G18362, AT4G26180, AT3G06440, AT4G29590, AT2G04020, AT3G29330, AT4G15563, AT4G30040, AT4G19480,
AT3G09863, AT5G66817, MYB65, BIM3, AT1G47940, AT2G35310, AT5G23760, AT3G23540, AT1G16025, AT1G64450, AT5G39410, MIR168b, AT4G11310, AT5G03668, AT5G08750, PBC2, AT1G15120, AT2G26450, BNS, AT1G64100, CDC5, ENODL19, AT5G47180, RABA4B, HVT1,
AT5G14602, AT2G18400, AT4G05553, AT1G53080, GRP16, AT5G63200, EDR2, PIRL8, TIM17-1, XTH15, AT1G67855, AT5G62970, ASL9, SKIP6, AT5G14150, OMR1, AT2G34357, AT2G15185, MIR399d, AT1G67700, AT3G10250, Tic32-IVa, AT1G53120, scpl4, AT5G61750,
AT5G59105, TRM20, DSPTP1, AT3G52260, YSL2, AT2G21350, AT5G50420, AT5G51580, AT2G48020, BGLU24, AT3G17060, AT1G12990, AT5G49280, AT3G01322, ABCI16, AT1G04300, CAX11, PDF1, AT3G57970, AT1G78930, AT5G24990, AT2G43450, GAUT15, MIR169b, CRH1,
CP29, AT5G01570, AT3G11420, BGLU25, TT10, AT2G17705, AT4G30680, AT3G06870, YLS5, AT2G22530, MEE40, AT4G05090, SYP111, PRL, PSRP2, AT3G22022, AT5G55330, AT5G44265, AT5G27790, AT5G14850, AT4G02410, AT1G09800, AT3G62580, 4CL2, AT3G50170,
AT5G61880, AT5G61605, AT2G24290, AT1G66260, AT3G49980, TPS1, AT1G11070, UGT76E2, AT3G04980, AT1G29850, ABCC7, AT1G01725, AT5G23970, AT5G01390, AT1G12050, CYP71A15, AT3G07565, FLA13, WRKY40, DCP5-L, AT2G24285, AT3G14170, AT2G44370, AT1G56120, NRP1,
EX1, AT1G33811, AT3G24600, AT1G53800, AT3G53470, AT1G64618, CHX23, AT3G52760, CHR11, AT5G18320, HDA6, AT1G78995, AT5G38250, AT1G52070, DYT1, AT4G19890, AT1G29710, MSH1, AT2G30505, AT3G03430, AT1G75810, AT2G29500, AT3G20150, AT1G66910, AT4G35660,
ORC5, ELO3, AT5G52370, AT3G47010
